Transcription factor: GSX2 (GS homeobox 2)
Species: Homo sapiens
Database: ChEA3 tissue library, innate immunity
Content: genes co-expressed with the factor in samples of this tissue

Co-expressed genes (300):
IFNL2, IFNL3, IFNA22P, IFNWP5, IFNWP9, LCE5A, IFNWP18, IFNA11P, SCAND3P1, MSGN1, C2orf78, MBOAT4, CXorf49, CXorf49B, RP11-402P6.13, IGLVVII-41-1, IFNA6, SIX4, CNGB3, C5orf34, AL590763.16, C1GALT1P3, BHLHA15, RP11-402P6.9, DBF4,
IFNA2, HAO1, RP11-44N12.4, IFNA8, SIX1, CTB-152G17.4, RP11-385J1.3, PLAAT2, IFNA17, GALNT3, IFNA7, IFNE, TMEM267, HARS1, WARS1P1, RP11-402P6.12, IFNA4, NR5A2, OR8R1P, DUX4L9, TAC3, IFNW1, HSP90AB1, IKZF2, PGBD4P5,
IL18RAP, CDCA2, SEPTIN14P12, KRT18P22, HMMR, HMGB1P17, GLYATL1B, IFNA14, CLECL1, RAET1L, CEP55, SPDL1, IFNA5, TP63, IFNA10, RP11-320N7.1, ADAR, IQCB2P, UTP20, KRT8P11, RINT1, IFNB1, KIF14, TRDJ4, NDUFS5P5,
ZKSCAN8P2, KRT18P17, UCP1, HOXC13, KPNA2, COX11P1, IFNL1, PROB1, PUS10, SHISA3, IFNA13, KIF18A, NPIPB7, OIT3, IRS4, SOST, PCF11, RP11-358N4.6, USP9YP19, IFNA21, OLFM5P, SAMD9L, RPL23AP80, SRPK2, MAGEA6,
IL31, NEXN, AC005682.6, TPRX2, ASPM, HOMER1, LARP4, LIN52, SSTR3, SHCBP1, DEPDC1, RBMY2EP, TEKT1, NUP153, TRIM64, ILF2, MYH1, ONECUT2, SENP1, NUP205, FOXC1, MTFR2, MNAT1, RP11-47A17.2, TTK,
BET1, CDR2, ERLEC1P1, CYB5B, ANKRD26P1, MYH2, PIP5K1A, RP11-343C2.10, AC017104.4, DNA2, TMPO, POU1F1, SSXP10, LNP1, SLC25A17, GINS1, RP11-140C18.2, CEP162, DNAJB4, DNAJA1P6, GHC-602D8.2, PLA2G12B, RP11-197O8.1, NUP160, RPL12P10,
AC106901.1, TCP1, HSFY3P, RORB, RP11-50D9.4, TRDJ3, RP11-38J22.2, PCDH19, TUFT1, LRRIQ4, RNF115, STIL, HSP90B1, EVPLL, RP1-37N7.6, SMC4, AHSA1, VIRMA, CTAGE6, BUB1, IFNA16, TRDC, SART3, ZC3H18, OR4D6,
DNAJA1, IFNA1, IFNWP19, AP000648.6, STAG1, DLGAP5, RP11-313I2.7, BRIP1, KARS1, SMARCD1, CIP2A, AURKA, IL12A, IMPG1, IGLJCOR18, RPSAP44, WNT11, ERCC6L, KIF2C, OVOL3, C21orf91, LIPJ, SUB1, IFT56, CTB-134H23.2,
BNIP3P11, CYCSP23, TOP2A, ANLN, SH2D4A, WASHC2A, RP11-551L14.8, BAZ1B, ARHGAP42, RTL9, SF3B3, GRIN2C, NUF2, NCAPG, ALX1, NKD2, SLC25A52, THAP12P5, GPRC5C, HOXC12, IGLJ4, CHODL, AQP10, TTC41P, HOXB4,
CCT2, ZNF721, ARHGAP11B, DKK4, MYH4, GAST, ERAS, SAP130, HAUS6, PBK, HSPH1, KIF20B, UPF2, KCNS3, ESX1, NUDCD1, KDM4D, MED1, WASHC2C, OR6E1P, CFAP210, RP11-566K19.5, METTL21C, LGR5, LTA,
MELK, OR5AU1, GLT1D1, KIF11, RP11-69M1.4, GET4, DSC1, PLK4, AP1G1, CYP2U1, DLX2, WFDC5, MORF4L1P4, RP11-717K11.2, ATF4P3, WNT10B, S100A14, HNRNPCP1, CNTF, HNRNPC, DHX9, CENPE, CDY18P, PUS7, RP11-849F2.7,
PYY, IFI16, AMPD1, FNDC7, STUM, CH507-236L23.2, CH507-338C24.2, SNAPC1, CFAP20, CCDC68, CDKN2C, TNFRSF10D, SRD5A2, SLC6A13, NAALAD2, XRCC5, TRIM64EP, SCML2, HSPA4, TRDJ2, NOP56, LLNLF-191E4.2, RRP15, IQCB1, SPAG6
